# alpha-2C adrenergic receptor binding

Organism: Danio rerio
Source: Gene Ontology annotations
Aspect: molecular function
Evidence codes: IBA biological aspect of ancestor

Binding to an alpha-2C adrenergic receptor.

Genes annotated directly (1):
- aplp1 (amyloid beta precursor like protein 1): enables, IBA

Identifier: GO:0031696
Parent terms: is a adrenergic receptor binding
